UTP4 (Homo sapiens): relations recorded in curated interaction databases

UTP4 interacts with AK1 (IntAct/BioGRID) [PMID 26496610]; ANKEF1 (BioGRID) [PMID 33961781]; ANKRD11 (BioGRID) [PMID 34079125]; ANKRD28 (IntAct/BioGRID) [PMID 28514442, 33961781, 34079125]; ANLN (BioGRID) [PMID 31586073]; APP (BioGRID) [PMID 21244100, 21832049]; ARHGAP11A (IntAct/BioGRID) [PMID 32203420]; AURKB (BioGRID) [PMID 31586073]; BIRC3 (BioGRID) [PMID 30948266]; BLM (BioGRID) [PMID 34079125]; BMS1 (BioGRID) [PMID 34079125]; BRCA1 (BioGRID) [PMID 25184681]; BRD7 (BioGRID) [PMID 30940648]; C1D (BioGRID) [PMID 33961781]; C9orf78 (BioGRID) [PMID 35241646]; CCDC88A (BioGRID) [PMID 34079125]; CCL3L1 (BioGRID) [PMID 33961781]; CCL3L3 (BioGRID) [PMID 33961781]; CCNF (BioGRID) [PMID 33729478]; CCSER2 (BioGRID) [PMID 34079125]; CD6 (BioGRID) [PMID 33961781]; CEBPZ (BioGRID) [PMID 34079125]; CEP131 (BioGRID) [PMID 34079125]; CERK (IntAct/BioGRID) [PMID 26496610]; CHCHD1 (BioGRID) [PMID 32877691].
UTP4 interacts with CHMP4B (BioGRID) [PMID 31586073]; CIT (BioGRID) [PMID 31586073]; CLSPN (BioGRID) [PMID 34079125]; CNRIP1 (IntAct/BioGRID) [PMID 26186194, 28514442, 33961781]; COIL (BioGRID) [PMID 34079125]; DCPS (BioGRID) [PMID 29478914]; DDX31 (BioGRID) [PMID 34079125]; DDX3Y (BioGRID) [PMID 33961781]; DLG5 (BioGRID) [PMID 34079125]; DNAJC9 (BioGRID) [PMID 33957083]; DPF2 (BioGRID) [PMID 28533407]; ECT2 (BioGRID) [PMID 31586073]; ENTR1 (BioGRID) [PMID 34079125]; ESR1 (IntAct/BioGRID) [PMID 31527615]; ESR2 (BioGRID) [PMID 29509190]; EVL (BioGRID) [PMID 33961781]; EXOSC10 (BioGRID) [PMID 29395067]; EXOSC4 (BioGRID) [PMID 33961781]; EXOSC5 (BioGRID) [PMID 33961781]; FBL (BioGRID) [PMID 26186194]; FBXL19 (BioGRID) [PMID 33961781]; FMOD (BioGRID) [PMID 33961781]; FOS (IntAct/BioGRID) [PMID 26496610]; GNL2 (BioGRID) [PMID 34079125]; GOLGA4 (IntAct/BioGRID) [PMID 26186194, 28514442, 33961781].
UTP4 interacts with GOLGA7 (BioGRID) [PMID 33961781]; GPATCH4 (BioGRID) [PMID 34079125]; GRSF1 (BioGRID) [PMID 32877691]; H3C1 (BioGRID) [PMID 36089195]; H3C10 (BioGRID) [PMID 36089195]; H3C11 (BioGRID) [PMID 36089195]; H3C12 (BioGRID) [PMID 36089195]; H3C2 (BioGRID) [PMID 36089195]; H3C3 (BioGRID) [PMID 36089195]; H3C4 (BioGRID) [PMID 36089195]; H3C6 (BioGRID) [PMID 36089195]; H3C7 (BioGRID) [PMID 36089195]; H3C8 (BioGRID) [PMID 36089195]; H4C1 (BioGRID) [PMID 30804502]; H4C11 (BioGRID) [PMID 30804502]; H4C12 (BioGRID) [PMID 30804502]; H4C13 (BioGRID) [PMID 30804502]; H4C14 (BioGRID) [PMID 30804502]; H4C15 (BioGRID) [PMID 30804502]; H4C16 (BioGRID) [PMID 30804502]; H4C2 (BioGRID) [PMID 30804502]; H4C3 (BioGRID) [PMID 30804502]; H4C4 (BioGRID) [PMID 30804502]; H4C5 (BioGRID) [PMID 30804502]; H4C6 (BioGRID) [PMID 30804502].
UTP4 interacts with H4C8 (BioGRID) [PMID 30804502]; H4C9 (BioGRID) [PMID 30804502]; HAVCR2 (IntAct/BioGRID) [PMID 28514442, 33961781]; HDAC11 (IntAct/BioGRID) [PMID 23752268]; HDAC6 (IntAct/BioGRID) [PMID 26496610]; HEATR1 (BioGRID) [PMID 34079125]; HIVEP1 (IntAct) [PMID 19732766]; IFI16 (IntAct/BioGRID) [PMID 25665578, 25693804]; IKZF1 (BioGRID) [PMID 33961781]; ISG15 (BioGRID) [PMID 16009940]; ITSN1 (IntAct/BioGRID) [PMID 32203420]; JMY (BioGRID) [PMID 34079125]; JUN (IntAct) [PMID 25609649]; KIF14 (BioGRID) [PMID 31586073]; KIF20A (BioGRID) [PMID 31586073]; KIF22 (IntAct/BioGRID) [PMID 26496610]; KIF23 (BioGRID) [PMID 31586073]; KLHL20 (BioGRID) [PMID 33961781]; KNOP1 (BioGRID) [PMID 34079125]; KRI1 (BioGRID) [PMID 34079125]; LAS1L (BioGRID) [PMID 34079125]; LMNB1 (BioGRID) [PMID 35271311]; LTV1 (BioGRID) [PMID 34079125]; MAD2L1 (BioGRID) [PMID 33961781]; MASP1 (IntAct) [PMID 22916032].
UTP4 interacts with MECOM (BioGRID) [PMID 30462309]; MEPCE (BioGRID) [PMID 34079125]; MFAP1 (BioGRID) [PMID 34079125]; MOV10 (BioGRID) [PMID 22658674]; MPHOSPH10 (BioGRID) [PMID 34079125]; MPHOSPH6 (BioGRID) [PMID 33961781]; MSMB (BioGRID) [PMID 33961781]; MYC (BioGRID) [PMID 29467282, 36424410]; MYCN (BioGRID) [PMID 35013218]; NAA40 (BioGRID) [PMID 33916271]; NAT10 (BioGRID) [PMID 34079125]; NCBP3 (BioGRID) [PMID 34079125]; NECAB1 (IntAct/BioGRID) [PMID 28514442, 33961781]; NFKBIL1 (BioGRID) [PMID 33961781]; NKRF (BioGRID) [PMID 34079125]; NOL10 (BioGRID) [PMID 34079125]; NOL11 (IntAct/BioGRID) [PMID 22916032, 28514442, 33961781, 34079125, 35271311]; NOL7 (IntAct/BioGRID) [PMID 28514442, 33961781, 34079125]; NOL8 (BioGRID) [PMID 34079125]; NOLC1 (BioGRID) [PMID 34079125]; NOP14 (BioGRID) [PMID 34079125]; NOP53 (BioGRID) [PMID 22939629]; NOP56 (IntAct/BioGRID) [PMID 26496610, 34079125]; NPM1 (BioGRID) [PMID 33961781]; NR2C2 (BioGRID) [PMID 30463901].
UTP4 interacts with NUPR1 (BioGRID) [PMID 32780723]; OBSL1 (BioGRID) [PMID 24711643]; PAGE1 (BioGRID) [PMID 33961781]; PARP1 (BioGRID) [PMID 35013556]; PCBP1 (BioGRID) [PMID 27684187]; PCNT (BioGRID) [PMID 34079125]; PLEKHA4 (BioGRID) [PMID 31091453]; PLEKHG4 (IntAct/BioGRID) [PMID 32203420]; POLR1E (BioGRID) [PMID 34079125]; PPM1G (BioGRID) [PMID 34079125]; PPP6R1 (BioGRID) [PMID 34079125]; PRC1 (BioGRID) [PMID 31586073]; PRKN (BioGRID) [PMID 35509820]; PRNP (IntAct/BioGRID) [PMID 18482256]; PSMD14 (BioGRID) [PMID 30745168]; RARA (BioGRID) [PMID 33961781]; RBM11 (BioGRID) [PMID 34079125]; RBM19 (BioGRID) [PMID 34079125]; RBM28 (BioGRID) [PMID 34079125]; RBM4B (BioGRID) [PMID 26186194, 33961781]; RNF2 (BioGRID) [PMID 24457600]; RNF4 (BioGRID) [PMID 29180619]; RRP1B (IntAct) [PMID 20926688]; RRP9 (BioGRID) [PMID 33961781]; SDAD1 (BioGRID) [PMID 34079125].
UTP4 interacts with SIRT1 (BioGRID) [PMID 34079125]; SIRT2 (BioGRID) [PMID 34079125]; SIRT7 (BioGRID) [PMID 22586326]; SLBP (BioGRID) [PMID 34079125]; SNIP1 (BioGRID) [PMID 30404004]; SRFBP1 (BioGRID) [PMID 34079125]; STAU1 (BioGRID) [PMID 29395067, 30948266, 36232890]; STRN4 (BioGRID) [PMID 34079125]; TAF1 (BioGRID) [PMID 34079125]; THBS3 (BioGRID) [PMID 26186194]; TOMM70 (IntAct) [PMID 36217030]; TRIM25 (BioGRID) [PMID 29117863]; TRIM28 (BioGRID) [PMID 29955894]; TRIM67 (BioGRID) [PMID 36215168]; TSR1 (BioGRID) [PMID 34079125]; UBTF (BioGRID) [PMID 34079125]; USP11 (BioGRID) [PMID 33567341]; USP36 (BioGRID) [PMID 34079125]; UTP15 (IntAct/BioGRID) [PMID 22916032, 22939629, 24219289, 28514442, 33961781, 34079125]; UTP18 (BioGRID) [PMID 34079125]; UTP20 (BioGRID) [PMID 34079125]; UTP3 (BioGRID) [PMID 34079125]; VASP (IntAct/BioGRID) [PMID 26186194, 28514442, 33961781]; VPS26A (IntAct/BioGRID) [PMID 26496610]; WDR36 (BioGRID) [PMID 34079125].
UTP4 interacts with WDR43 (IntAct/BioGRID) [PMID 22916032, 24219289, 26344197, 28514442, 33961781, 34079125 and 1 more]; WDR75 (IntAct/BioGRID) [PMID 22916032, 28514442, 33961781, 34079125]; WDR81 (IntAct) [PMID 22916032]; WRN (BioGRID) [PMID 34079125]; XPO1 (BioGRID) [PMID 26673895]; XRN2 (BioGRID) [PMID 29395067, 34079125]; ZDBF2 (BioGRID) [PMID 34079125]; ZNRD2 (BioGRID) [PMID 33961781]; ZRANB1 (BioGRID) [PMID 35944360].
UTP4 is in a complex with HEATR1 (IntAct) [PMID 14681455, 22916032, 34516797, 35441050]; NOL11 (IntAct) [PMID 14681455, 22916032, 34516797, 35441050]; UTP15 (IntAct) [PMID 14681455, 22916032, 34516797, 35441050]; WDR43 (IntAct) [PMID 14681455, 22916032, 34516797, 35441050]; WDR75 (IntAct) [PMID 14681455, 22916032, 34516797, 35441050].